# PRKG1 (protein kinase cGMP-dependent 1)

Organism: Homo sapiens
Source: KEA3, mentha library
Content: binding partners from mentha

Interacting proteins (31):
- ANXA7 (annexin A7)
- AR (androgen receptor)
- ARHGEF15 (Rho guanine nucleotide exchange factor 15)
- BMPR2 (bone morphogenetic protein receptor type 2)
- CORO2B (coronin 2B)
- CREB1 (cAMP responsive element binding protein 1)
- DDIT4L (DNA damage inducible transcript 4 like)
- FAM124A (family with sequence similarity 124 member A)
- GTF2I (general transcription factor IIi)
- HDAC1 (histone deacetylase 1)
- HECW2 (HECT, C2 and WW domain containing E3 ubiquitin protein ligase 2)
- IRAG1 (inositol 1,4,5-triphosphate receptor associated 1)
- ITPR1 (inositol 1,4,5-trisphosphate receptor type 1)
- LMO2 (LIM domain only 2)
- NPR1 (natriuretic peptide receptor 1)
- OAS2 (2'-5'-oligoadenylate synthetase 2)
- PDE5A (phosphodiesterase 5A)
- PPP1R12A (protein phosphatase 1 regulatory subunit 12A)
- PPP1R12B (protein phosphatase 1 regulatory subunit 12B)
- PSMC5 (proteasome 26S subunit, ATPase 5)
- PTK2 (protein tyrosine kinase 2)
- RAF1 (Raf-1 proto-oncogene, serine/threonine kinase)
- RBAK (RB associated KRAB zinc finger)
- RGS2 (regulator of G protein signaling 2)
- SELL (selectin L)
- SMAD4 (SMAD family member 4)
- TBXA2R (thromboxane A2 receptor)
- TNNT1 (troponin T1, slow skeletal type)
- WDR77 (WD repeat domain 77)
- ZKSCAN1 (zinc finger with KRAB and SCAN domains 1)
- ZNF646 (zinc finger protein 646)
